Organism: Homo sapiens
Source: miEAA, miRPathDB GO Biological process mature

microRNAs (1):
- hsa-miR-184

microRNA set: neuromuscular process controlling balance
